Gene list: epithelial fluid transport (GO:0042045)
Species: Drosophila melanogaster
Database: FlyEnrichr library GO Biological Process GeneRIF Predicted zscore
Set type: genes predicted for the term from their co-expression with genes already linked to it

Genes (47):
- ACC (Acetyl-CoA carboxylase)
- Acsl (Acyl-CoA synthetase long-chain)
- Ae2 (Anion exchanger 2)
- Als2 (Amyotrophic lateral sclerosis 2)
- Amph (Amphiphysin)
- anchor (anchor)
- bdl (borderless)
- CG3632 (uncharacterized protein)
- speck (speck)
- Dif (Dorsal-related immunity factor)
- Dys (Dystrophin)
- eas (easily shocked)
- foxo (forkhead box, sub-group O)
- gzl (godzilla E3 ubiquitin protein ligase)
- HDAC6 (Histone deacetylase 6)
- if (inflated)
- Itpr (Inositol 1,4,5,-trisphosphate receptor)
- jvl (javelin-like)
- Kap3 (Kinesin associated protein 3)
- List (Lithium-inducible SLC6 transporter)
- Lk6 (Lk6 kinase)
- Lpin (Lipin)
- LpR1 (Lipophorin receptor 1)
- Lrrk (Leucine-rich repeat kinase)
- Marf (Mitochondrial assembly regulatory factor)
- Mbs (Myosin binding subunit)
- Mctp (Multiple C2 domain and transmembrane region protein)
- Mical (Molecule interacting with CasL)
- mxt (mextli)
- Nep4 (Neprilysin 4)
- Nf1 (Neurofibromin 1)
- par-1 (par-1)
- Pkn (Protein kinase N)
- Rbcn-3A (Rabconnectin-3A)
- rhea (rhea)
- Rim2 (Replication in mitochondria 2)
- scrib (scribble)
- Sec16 (Secretory 16)
- Sesn (Sestrin)
- slgA (sluggish A)
- stmA (stambha A)
- sws (swiss cheese)
- Tg (Transglutaminase)
- Treh (Trehalase)
- Vha55 (Vacuolar H[+]-ATPase 55kD subunit)
- Wdr62 (WD repeat domain 62)
- wkd (whacked)
